Disease: Classical Hodgkin's Lymphoma
Species: Homo sapiens
Database: DisGeNET, all sources
UMLS: C1333064
Class: Neoplastic Process

Score 0.1 to 0.3 (5):
- TNFRSF8 (TNF receptor superfamily member 8)
- JAK2 (Janus kinase 2)
- PDCD1 (programmed cell death 1)
- PDLIM7 (PDZ and LIM domain 7)
- CD274 (CD274 molecule)

Score below 0.1, mostly text-mined (280):
PAX5, ALK, HLA-A, SOAT1, PDCD1LG2, MS4A1, FUT4, KRT20, FOXO1, IL13, REL, CCL22, TNFAIP3, TP53, VEGFA, SOCS1, PRDM1, CSF1R, FOS, FOSB, IGH, IL10, IRF4, JUN, JUNB,
JUND, LGALS1, POU2F2, CCL17, SLC22A2, STAT6, BCL6, CD68, CDKN2A, GATA3, IL6, LPL, NFKB1, PTPRC, FSCN1, STAT3, APOB, FAS, BCL2, CA9, CD19, CD58, CD79A, CD79B, CDKN1A,
CYBB, CYLD, EPHB2, HGF, HLA-C, HLA-DPB1, HLA-G, IFNG, IL2, IL3RA, IL4, ITK, MAOA, CD99, CXCL9, MST1R, MYC, NFKBIA, NOTCH1, PIK3CD, MAPK1, PSMB9, RELB, STAT1, TNF,
XPO1, CD163, SMUG1, GAL, BCL11A, BATF3, PPP1R2C, KLHDC8B, GCSAM, MIR155, MIR21, H3P10, APOC3, ARF1, ARHGDIB, ZFHX3, ATF3, ATM, B2M, BCL3, TNFRSF17, CACNB2, CASP3, CCNE1, CD14,
CD86, TNFSF8, CD38, CD40, CD40LG, CD47, CEBPD, CCN2, CTLA4, CTNNB1, DECR1, DPP4, ATN1, DVL3, EBF1, S1PR1, ELF1, ETFA, EZH2, FCER2, FHIT, FOXO3, GATA2, GEM, GJB2,
GNG7, GSK3B, GZMB, HARS1, HDAC1, HLA-DRA, HLA-DRB1, HSPB1, HSPB2, HSP90AA1, HTR5A, ICAM3, ID2, IGF1, IGF1R, JCHAIN, IGL, IL15, IRAK1, IRF5, KIR3DL1, LAG3, LCK, LDLR, LIPC,
LMNA, LTA, MAL, MDM2, BORCS8-MEF2B, MET, CIITA, MICB, MME, MSR1, MT-CO2, MUC1, NKX2-2, PCNA, ABCB1, PIK3CA, PIK3CB, PIM1, PIK3CG, PML, PTGS2, PTPN1, PVALB, RAP1A, RPE65,
RPL17, SATB1, CCL5, SDC1, SRSF5, SIM2, SNAP25, SNCA, SOD2, SST, SSX2, STAT5A, STAT5B, STXBP2, SYK, TCOF1, TERF2, TIE1, TIMP3, TRAF3, TXN, UVRAG, PTP4A2, TP63, SKAP1,
MBTPS1, TNFRSF14, CFLAR, HSPB3, MAP3K14, SOCS3, DOK2, SLC16A4, SLC16A3, HGS, MSC, PIWIL1, S1PR2, CD83, KLF4, GRAP2, TBPL1, MDC1, HERPUD1, TOMM20, SPATA2, GNE, HCG9, CYSLTR1, SEPTIN9,
CKAP4, SLC27A4, ATF5, SEC31A, TBC1D9, ACSBG1, SIRT1, RYBP, RIGI, NIPBL, AGO2, RABGEF1, BLNK, IGK, FOXP3, LEF1, ISYNA1, RTEL1, ERAP1, ADAM22, TERF2IP, UGT1A1, RIF1, WDR11, SLC12A9,
AICDA, SEMA6A, GRHL3, PDLIM2, RAPH1, HDAC11, MAML2, PWWP3A, CHRDL1, RBM45, PIWIL4, LYPD4, PDIK1L, MIR127, MIR128-2, MIR146A, MIR20A, MIR30D, MIR320A, MIR93, MIR324, MIR339, MIR370, MIR372, NCF1,
MIR660, SSX2B, MEF2B, RPL17-C18orf32, MTCO2P12
